keratohyalin granule
Canis lupus familiaris, Gene Ontology annotations

A cytoplasmic, non-membrane bound granule of, at least, keratinocyte. Associated to keratin intermediate filaments and partially crosslinked to the cell envelope.

Identifier: GO:0036457
Parent terms: is a cellular anatomical structure; part of cytoplasm
Aspect: cellular component
Evidence codes: IBA biological aspect of ancestor; IEA electronic annotation

Genes annotated directly (3):
- A0A8I3PRP9: located in, IEA
- FLG (filaggrin): is active in, IBA | located in, IEA
- LOC119863999: located in, IEA
